Organism: Sus scrofa
Source: Gene Ontology annotations
Aspect: biological process
Evidence codes: IBA biological aspect of ancestor; IEA electronic annotation

Genes annotated directly (4):
- K7GLG1: involved in, IBA
- PODXL2 (podocalyxin like 2): involved in, IBA; IEA
- SELE (selectin E): involved in, IBA
- SELP (selectin P): involved in, IBA; IEA

Genes annotated directly: involved in, IEA (8):
- ADD2 (adducin 2)
- SELL (selectin L)
- GCNT1 (glucosaminyl (N-acetyl) transferase 1)
- VCAM1 (vascular cell adhesion molecule 1)
- JAM2 (junctional adhesion molecule 2)
- ITGB1 (integrin subunit beta 1)
- CX3CR1 (C-X3-C motif chemokine receptor 1)
- TNF (tumor necrosis factor)

GO term: leukocyte tethering or rolling
Transient adhesive interactions between leukocytes and endothelial cells lining blood vessels. Carbohydrates on circulating leukocytes bind selectins on the vessel wall causing the leukocytes to slow down and roll along the inner surface of the vessel wall. During this rolling motion, transitory bonds are formed and broken between selectins and their ligands. Typically the first step in cellular extravasation (the movement of leukocytes out of the circulatory system, towards the site of tissue damage or infection).
Identifier: GO:0050901
Parent terms: is a leukocyte adhesion to vascular endothelial cell; part of cellular extravasation
